inflammatory response to antigenic stimulus
Rattus norvegicus, Gene Ontology annotations

An inflammatory response to an antigenic stimulus, which can be include any number of T cell or B cell epitopes.

Identifier: GO:0002437
Parent terms: is a inflammatory response; is a immune response
Child terms with annotated genes: acute inflammatory response to antigenic stimulus (21); chronic inflammatory response to antigenic stimulus (5); histamine secretion mediated by immunoglobulin (1)
Aspect: biological process
Evidence codes: IDA direct assay; IEP expression pattern; IMP mutant phenotype; ISO sequence orthology; ISS sequence or structural similarity

Genes annotated directly (9):
- Ccr2 (C-C motif chemokine receptor 2): involved in, IEP PMID:14674010
- Ccr5 (C-C motif chemokine receptor 5): involved in, IEP PMID:14674010
- Hmgb2 (high mobility group box 2): involved in, ISS; ISO
- Hmgb2l1 (high mobility group box 2-like 1): involved in, ISS; ISO
- Hmgb2l2 (high mobility group box 2 like 2): involved in, ISS; ISO
- Il25 (interleukin 25): involved in, IMP PMID:18490768
- Il2ra (interleukin 2 receptor subunit alpha): involved in, IMP PMID:10389888
- Kdm6b (lysine demethylase 6B): involved in, IEP PMID:23418092
- Pnma1 (PNMA family member 1): involved in, IDA PMID:15201193

Genes annotated directly: involved in, ISO (4):
- Hmgb1 (high mobility group box 1)
- RT1-Db1 (RT1 class II, locus Db1)
- Cd68 (Cd68 molecule)
- Enpp1 (ectonucleotide pyrophosphatase/phosphodiesterase 1)

Genes annotated directly: acts upstream of or within, ISO (15):
- Abcc1 (ATP binding cassette subfamily C member 1)
- Ak7 (adenylate kinase 7)
- Cmtm7 (CKLF-like MARVEL transmembrane domain containing 7)
- Cysltr1 (cysteinyl leukotriene receptor 1)
- Fosl2 (FOS like 2, AP-1 transcription factor subunit)
- Il20rb (interleukin 20 receptor subunit beta)
- Il5ra (interleukin 5 receptor subunit alpha)
- Mir155 (microRNA 155)
- Mir21 (microRNA 21)
- Mir301a (microRNA 301a)
- Notch1 (notch receptor 1)
- Notch2 (notch receptor 2)
- Rasgrp1 (RAS guanyl releasing protein 1)
- Rbpj (recombination signal binding protein for immunoglobulin kappa J region)
- Trex1 (three prime repair exonuclease 1)

Further genes annotated to more specific terms (26):
A2m, Ahcy, Bdkrb2, Cd6, Cxcr2, Elane, Ephb6, Ext1, Fcer1a, Fcgr1a, Fcgr2a, Fcgr2b, Fcgr3a, Gata3, Icam1, Il1b, Il1rn, Il31ra, LOC134481532, Nlrp6, Npff, Oprm1, Orm1, Rab44, Serpinc1,
Tnf
